phosphoribosylaminoimidazolesuccinocarboxamide synthase activity (GO:0004639)
Homo sapiens, miEAA, GO Annotations indirect mature

microRNAs (60):
hsa-miR-10a-5p, hsa-miR-10b-5p, hsa-miR-1245a, hsa-miR-1305, hsa-miR-134-3p, hsa-miR-1468-3p, hsa-miR-19a-3p, hsa-miR-19b-3p, hsa-miR-212-5p, hsa-miR-30a-5p, hsa-miR-3130-3p, hsa-miR-3189-3p, hsa-miR-320a-3p, hsa-miR-371a-5p, hsa-miR-371b-5p, hsa-miR-372-5p, hsa-miR-373-5p, hsa-miR-378a-5p, hsa-miR-3977, hsa-miR-4252, hsa-miR-4311, hsa-miR-4327, hsa-miR-4438, hsa-miR-4486, hsa-miR-4649-5p,
hsa-miR-4686, hsa-miR-4725-5p, hsa-miR-4786-5p, hsa-miR-4793-3p, hsa-miR-500b-3p, hsa-miR-505-3p, hsa-miR-508-5p, hsa-miR-548aj-5p, hsa-miR-548aw, hsa-miR-548f-5p, hsa-miR-548g-5p, hsa-miR-548x-5p, hsa-miR-5701, hsa-miR-607, hsa-miR-616-5p, hsa-miR-635, hsa-miR-6512-3p, hsa-miR-6513-3p, hsa-miR-6516-3p, hsa-miR-661, hsa-miR-6720-5p, hsa-miR-6729-5p, hsa-miR-6774-5p, hsa-miR-6790-3p, hsa-miR-6807-5p,
hsa-miR-6821-3p, hsa-miR-6849-3p, hsa-miR-7114-5p, hsa-miR-7151-3p, hsa-miR-766-3p, hsa-miR-769-5p, hsa-miR-7703, hsa-miR-8079, hsa-miR-890, hsa-miR-939-3p
